# RP11-317N12.1

Organism: Homo sapiens
Source: miEAA, NPInter mature

microRNAs (1):
hsa-miR-106a-3p
